GO term: DNA replication origin binding
Species: Xenopus laevis
Database: Gene Ontology annotations
Description: Binding to a DNA replication origin, a unique DNA sequence of a replicon at which DNA replication is initiated and proceeds bidirectionally or unidirectionally.
Identifier: GO:0003688
Parent terms: is a sequence-specific double-stranded DNA binding
Aspect: molecular function
Evidence codes: IEA electronic annotation; ISS sequence or structural similarity

Genes annotated directly (4):
- mcm5.L (minichromosome maintenance complex component 5 L homeolog): enables, IEA
- orc2.S (origin recognition complex subunit 2 S homeolog): enables, IEA
- dhx9.L (DEAH-box helicase 9 L homeolog): enables, ISS
- mcm5.S (minichromosome maintenance complex component 5 S homeolog): enables, IEA
